Cpne1
Mus musculus, miEAA, NPInter mature

microRNAs (17):
- mmu-miR-15a-3p
- mmu-miR-15b-3p
- mmu-miR-16-1-3p
- mmu-miR-18a-3p
- mmu-miR-18b-5p
- mmu-miR-1906
- mmu-miR-1907
- mmu-miR-195a-5p
- mmu-miR-195b
- mmu-miR-322-3p
- mmu-miR-488-3p
- mmu-miR-497a-5p
- mmu-miR-6342
- mmu-miR-6353
- mmu-miR-6419
- mmu-miR-691
- mmu-miR-743a-3p
